# Lysine degradation

Organism: Homo sapiens
Source: miEAA, miRPathDB KEGG mature

microRNAs (9):
hsa-miR-27a-3p, hsa-miR-1227-5p, hsa-miR-6835-5p, hsa-miR-6793-5p, hsa-miR-302a-5p, hsa-miR-21-5p, hsa-miR-6748-5p, hsa-miR-615-3p, hsa-miR-6759-5p
